# PYCARD-AS1 (PYCARD antisense RNA 1)

Organism: Homo sapiens
Source: LncTarD

Negatively regulated targets (1):
- PYCARD (PYD and CARD domain containing): Breast cancer, interact with protein, apoptosis process(+); PMID 31086376
